Organism: Mus musculus
Source: Mouse Genome Informatics, Mammalian Phenotype annotations of single-gene genotypes

Genes whose perturbation gives this phenotype (1):
- Bicd2 (BICD cargo adaptor 2): Bicd2<tm1.1Hgrd>/Bicd2<tm1.1Hgrd> PMID:24614806

Phenotype: striatum atrophy
acquired diminution of the size of the striatum associated with wasting as from death and reabsorption of cells, diminished cellular proliferation, decreased cellular volume, pressure, ischemia, malnutrition, reduced function or malfunction, or hormonal changes
Identifier: MP:0030986
Synonyms: atrophic striate body; atrophic striatum; striatal atrophy; striate body atrophy
Parent terms: is a decreased striatum size
